# Eosinophilic granuloma

Organism: Homo sapiens
Source: Human Phenotype Ontology gene annotations

A type of granuloma characterized morphologically by the predominance of Langerhans cells with characteristic grooved, folded, indented nuclei in the appropriate milieu that includes variable numbers of eosinophils and histiocytes including multinucleated forms, often appearing similar to osteoclasts or touton like giant cells, neutrophils and small lymphocytes. The concentration of the eosinophilic infiltrate varies from scattered mature cells to sheet-like masses of cells. Occasionally, areas of bone necrosis may interrupt the cellular infiltrate. The foamy cells may also be amassed in clumps, which are of no clinical significance because these clumps represent phagocytosis of lipid debris.

Genes with this phenotype in their diseases (1):
- DOCK2 (dedicator of cytokinesis 2): DOCK2 deficiency (OMIM:616433, 1/5)

Identifier: HP:0032253
Parent terms: is a Granuloma; is a Non-infectious granulomatosis
